Necromys urichi: curated Gene Ontology annotations
Source: UniProt-GOA
Evidence codes: ISS sequence or structural similarity

mitochondrial inner membrane (cellular component, GO:0005743)
- MT-CYB (Cytochrome b): located in, ISS
